Organism: Saccharomyces cerevisiae S288C
Source: Saccharomyces Genome Database phenotype annotations

Genes whose perturbation gives this phenotype (1):
- ACT1 (actin): reduction of function, classical genetics, heat shock, 55 °C, 30 min, C374Ter mutant cells did not survive heat shock PMID:1935913

Further genes annotated to more specific terms (1):
- PEX11 (Pex11p)

Phenotype: innate thermotolerance: absent
The natural or innate ability of a cell to survive a period of exposure to an acute heat shock without pretreatment.
Child terms with annotated genes: innate thermotolerance: absent (hydrogen peroxide) (1)
